METTL5 (Homo sapiens): relations recorded in curated interaction databases

METTL5 interacts with NTF3 (BioGRID) [PMID 33961781]; THUMPD3 (BioGRID) [PMID 26344197]; TRMT112 (IntAct/BioGRID) [PMID 32296183, 34948388]; ZBTB5 (IntAct/BioGRID) [PMID 32296183].
METTL5 is affected by S-adenosyl-L-methionine zwitterion (IntAct) [PMID 14681455, 31328227, 33357433].
METTL5 is in a complex with TRMT112 (IntAct) [PMID 14681455, 31328227, 33357433].